hsa-miR-98-3p
Homo sapiens, DIANA-TarBase v9

Targets supported by HITS-CLIP (217):
ZNF430, SP1, U2SURP, POU2F1, C6orf62, HIPK1, PHLPP1, HIVEP1, FZD6, PNN, NYAP2, ATXN1, DYNC1I2, CAND1, CACUL1, PPP3CA, QKI, EFCAB14, NAB1, LBR, NSD2, ZNF521, CARMIL3, RAB5A, SHANK2,
TANGO6, PTBP3, NSD3, OSBPL3, ELK4, FMNL2, FBXO45, TRAK2, ASPM, RICTOR, AAK1, MAST4, HOOK3, FUBP3, LZTS2, SNN, RNF152, AXIN2, ENSG00000258864, AHDC1, NPM1, CNBP, SPRY4, YTHDF3, ITCH,
IRF2BPL, SETD5, RAB21, ZMYM4, NAV1, MITF, LGR4, SENP6, ACVR1, MIER3, UBR5, MYBL1, PKIA, OGA, PJA2, ABI1, JUND, ENSG00000257921, KIAA1217, MAPKAPK5, CTDSPL2, PGRMC1, CBX5, KLF4, DVL2,
ARHGAP12, ARHGAP35, IREB2, FZD3, GRM3, DAGLA, RC3H1, PRDM8, LRIG1, HNRNPA1, CNOT6L, FRYL, HSP90AB1, RANBP2, NFASC, PGK1, ATP2B2, NDFIP1, CLIC4, MARCHF6, NR2F2, SLC25A3, GTF2A1, DDX6, MACIR,
HERC1, PPP1R9B, LSM14A, ATP11B, SNAI2, PDAP1, KCNQ3, PSIP1, MED14, PSD3, ENSG00000266086, RYBP, TAF2, BLTP1, MAN1A1, ITM2C, CKAP5, CDYL2, RAB11FIP2, SPAST, TBC1D22B, TTC1, THBS1, APP, LAMTOR3,
VKORC1L1, PRICKLE1, DLC1, PPM1K, TIMP3, GLRX, HMGXB4, GET4, PDE1C, CNOT6, NFAT5, GFRA1, TOP1, ERBIN, ASXL1, CEMIP, ZFYVE21, KDM6A, NT5C2, RFFL, TSC22D2, MAP1B, WDR48, PTPN11, EIF4G3,
PDS5B, TRIO, PNRC1, MAGI1, CILK1, KAT6B, OSBPL8, DCUN1D4, DPY19L4, EPB41L1, PPP1R12A, NAMPT, OPA1, MBNL2, ANKHD1, PTPN12, MYCBP, WAC, GPR37, RAB10, MLLT6, BDNF, AFF1, SREK1IP1, KLF7,
SCAF8, JAG1, CAMTA1, BTBD10, ASXL2, NR3C1, ATRX, MBNL1, DOCK11, DTL, LRRC4, ADAM10, PKP4, MCTP1, ARID4B, COL12A1, RAB2A, STK24, ARNT2, DLG1, KDM7A, SPOPL, ZZEF1, EPS8, NIPBL,
ENSG00000274944, PPM1H, CBLN4, RNF180, TNPO1, ENSG00000290263, SP2, E2F3, SGMS1, LRP6, TMPO, BRD1, OXR1, PDPK1, RPL35A, ST8SIA4, ZMIZ1

Targets supported by HITS-CLIP, PAR-CLIP (23):
HCCS, HECTD1, ZNF652, GNA11, TRA2B, USP34, WASL, TAOK1, KLF6, RHOA, KMT2D, YY1, TMSB10, SRSF1, SYNCRIP, PUM2, EFNA1, REV3L, PUM1, MED13, HIPK3, PNISR, RBM12

Targets supported by PAR-CLIP (371):
ZDHHC20, KMT2A, NEDD1, HELLS, LDHB, CCT3, SON, NXF1, CHD3, BNIP2, GTPBP4, P3H2, CSNK1D, MIF4GD, ZNF799, INTS15, HOXA9, ARF3, KIF13A, SLC71A2, WASF2, C11orf58, CHMP1B, RTN4, FAM117A,
PI4KB, ADIPOR2, DDX3X, PAN3, ATG13, EIF1B, UBR7, MARS1, RAD21, IARS1, HMGB2, MTPN, UBE2C, RPS29, SUN1, USP36, ZNRF3, RO60, PPP4R2, CHPF, MCM2, LPP, NF1, SLC7A1, PPP1CC,
SSBP4, PKM, DDX51, NBR1, WDR82, TSPAN1, ULK3, RPL36AL, SLC25A5, LRRC58, RBM22, SCAF11, WIPF2, ZNF721, RPL27, WDR74, GSPT1, NFKBIA, TMCO1, NECTIN4, FAM193A, RPL8, MECP2, SNX12, CHST3,
NT5DC2, KPNA2, GTF2B, ARIH2, NUDT21, PSME3, XPO7, BPNT2, ADAR, EMC8, SRP72, MORC3, PLAGL2, CHKB, SLC35E1, VCP, PBRM1, GNAQ, STARD7, RBAK, RBPJ, NOTCH2, TXNL4A, GAS2L3, CIAO2B,
PABPC1, SLC38A7, HNRNPC, NLGN2, AR, B4GALT1, TNPO2, CD59, HID1, RDH11, LRRC57, CHMP3, ZNF362, GSK3A, SF3B4, FOXA1, KLF10, MRPL19, TKT, RAB14, MLLT1, RPA1, VCPIP1, AP2B1, ARIH1,
FAM53C, APLP2, PABPC3, MOB4, SLC4A4, LRP1, RNF135, HNRNPH3, SEC61A1, CMTR2, UBN2, ZFHX3, SETD7, CGN, ICE1, PSMD3, DSTN, ENSA, ANKFY1, RBCK1, PLEC, HUWE1, CRKL, KAT6A, ALCAM,
CSNK1G1, RDX, POGLUT3, EHF, ZNF638, RC3H2, DNAJA1, ZBED6, ARID1A, PAFAH1B1, RETREG3, DSC2, KCMF1, PPP2R2A, SMAD4, OSGIN2, MT-ND6, PRLR, CHTF8, ATP1B3, COQ10B, LAMP2, SRCAP, MEAF6, CTNNAL1,
RBM23, PGM3, LOC112694756, LRRC8C, DYNLL2, NRBP1, ZMAT2, RCC1L, ZNF217, IQGAP1, MKNK2, UBE2K, CHAMP1, VPS18, RBM5, FBXO5, PTMS, PDCD6IP, LSM8, TFG, ACAD11, CAVIN1, MCM4, TCF3, PXN,
CLSTN1, CLTC, RING1, CTNND1, STING1, LSM5, TMEM101, NFE2L1, SCD, SSBP1, POGK, MYL6, BCL9L, RHOU, SHC1, DSG2, LCOR, SURF4, KDELR2, CHD6, AFDN, AZIN1, TBL1XR1, FOXJ3, GABPB2,
STK11, CORO1C, DIPK2A, ABHD10, CHP1, SLC38A2, MGAT4B, CDH1, ZNF12, ZKSCAN1, CARD19, TOB1, PQBP1, TRA2A, PSMB1, WDR45B, LRP5, ELAVL1, PSMC4, SEM1, CDKN2AIP, DDIT3, RBM39, GXYLT1, PHC3,
ANKRD52, SPEN, LUC7L, AK4, TIMM8B, VPS36, PRKAA1, UMPS, NDUFS6, BAZ1A, PRR12, SELENOT, MFN2, UBA3, SENP3, B4GALT3, CRTC3, CCNL1, ADAMTS15, DDX17, PSMA2, AEN, SRI, BAG6, MYCBP2,
NCAM1, NDUFB11, ZNF136, EP300, UBAP2, LRRC20, ADNP, PHB1, PANX2, PRKDC, SMCHD1, DDX41, NR1D2, DUT, TRAM1, NUP155, PRDX2, HOXB13, EDEM3, CAPNS1, QRICH1, CENPO, ERGIC1, PRAME, CEP97,
IRF2BP2, GUK1, MARCKSL1, IPO7, PSMD2, CCND1, PTCH1, NUP153, SERINC1, CPSF6, ARID5B, ALDH7A1, MYH9, KLC2, NIBAN2, PPM1G, SDC4, CHST12, AKAP9, MINK1, ESCO1, P4HB, PTPN1, ATP6AP1, TUBGCP4,
SART3, LIN9, KMT2E, NFYA, DLG5, ATXN1L, TNRC6B, PPM1B, LAPTM4B, BTG1, MYPOP, SMG7, USP22, CREBL2, SRP14, ZBTB7B, WDR1, EDEM1, SNRNP40, SELENBP1, AUP1, TRIM28, CCNE2, RRM2, COPZ1,
REST, PVR, MID1IP1, REEP5, SEC24C, UBE2Q1, DCK, SOD2, CTNNB1, TMX2, FLNA, SBNO1, EIF4E2, SRRM2, NAA50, MTG2, STT3A, COPE, MYH10, PRKAR2A, CALM2

Targets supported by qCLASH (1):
HNRNPA2B1
